GO term: regulation of platelet-derived growth factor receptor-alpha signaling pathway
Species: Homo sapiens
Database: Gene Ontology annotations
Description: Any process that modulates the frequency, rate or extent of platelet-derived growth factor receptor-alpha signaling pathway.
Identifier: GO:2000583
Synonyms: regulation of alphaPDGF receptor signaling pathway; regulation of PDGF receptor-alpha signaling pathway; regulation of platelet-derived growth factor receptor-alpha signalling pathway
Parent terms: is a regulation of platelet-derived growth factor receptor signaling pathway
Regulates: regulates platelet-derived growth factor receptor-alpha signaling pathway
Child terms with annotated genes: negative regulation of platelet-derived growth factor receptor-alpha signaling pathway (2)
Aspect: biological process
Evidence codes: IEA electronic annotation; ISS sequence or structural similarity

Genes annotated directly (3):
- IFT20 (intraflagellar transport 20): involved in, ISS; IEA
- CBLB (Cbl proto-oncogene B): involved in, ISS
- CBL (Cbl proto-oncogene): involved in, ISS; IEA

Further genes annotated to more specific terms (2):
PHF14, ADIPOQ
